ciliary transition zone
Xenopus tropicalis, Gene Ontology annotations

A region of the cilium between the basal body and proximal segment that is characterized by Y-shaped assemblages that connect axonemal microtubules to the ciliary membrane. The ciliary transition zone appears to function as a gate that controls ciliary membrane composition and separates the cytosol from the ciliary plasm.

Identifier: GO:0035869
Synonyms: cilial transition zone; cilium transition zone
Parent terms: is a cellular anatomical structure; part of cilium
Child terms with annotated genes: photoreceptor connecting cilium (9); MKS complex (10)
Aspect: cellular component
Evidence codes: IBA biological aspect of ancestor; IEA electronic annotation; ISS sequence or structural similarity

Genes annotated directly (6):
- tmem17l (transmembrane protein 17 like): located in, ISS | is active in, IBA
- cfap410 (cilia and flagella associated protein 410): located in, IEA
- macir (macrophage immunometabolism regulator): located in, ISS
- b9d1 (B9 protein domain 1): located in, ISS
- clrn1 (clarin 1): located in, IEA
- tmem17b (transmembrane protein 17b): located in, ISS | is active in, IBA

Genes annotated directly: is active in, IBA (13):
- tmem67 (transmembrane protein 67)
- LOC100486474 (meckelin)
- cibar1 (CBY1 interacting BAR domain containing 1)
- tmem80 (transmembrane protein 80)
- cplane2 (ciliogenesis and planar polarity effector 2)
- cibar2 (CBY1 interacting BAR domain containing 2)
- cc2d2a (coiled-coil and C2 domain containing 2A)
- ttbk2 (tau tubulin kinase 2)
- tmem231 (transmembrane protein 231)
- cep290 (centrosomal protein 290)
- tmem237 (transmembrane protein 237)
- tmem216 (transmembrane protein 216)
- kifap3 (kinesin-associated protein 3)

Further genes annotated to more specific terms (14):
b9d2, fam161a, LOC100493599, mks1, poc5, rp1l1, rpgrip1, rpgrip1l, spata7, tctn1, tctn2, tmem107, topors, ush2a
